# ZNF662 (zinc finger protein 662)

Organism: Homo sapiens
Source: ChEA3 tissue library, circulatory
Content: genes co-expressed with the factor in samples of this tissue

Co-expressed genes (300):
CYP3A5, GSTO2, AC000367.1, ZBTB8B, CEP43, ST8SIA1, TRIM72, PHACTR3, CDKL1, SPATA17, RP11-484L7.1, VDAC1P8, ANKS1B, CRPPA, RP11-10O17.1, PPM1K, ZNF333, IBA57, ZNF268, CFAP251, MEFV, ACVR2B, RSKR, C12orf60, CA5A,
PXYLP1, GPM6B, CHDH, RP5-1198O20.5, PCDHB1, ILDR2, CHST5, ANKS4B, SLC25A45, THRB, LGI1, ZBTB8A, MYO15A, CTD-2521M24.4, ALG14, PAN3, PATJ, ZNF385C, CHST12, MACC1, CNR2, ZNF660, TMEM68, SEPTIN14, RIC3,
AC002429.5, CTC-479C5.12, ZNF284, CCDC158, SLC35F1, KLLN, LRRC19, ONECUT3, PER2, ABHD18, KCNG4, PIGM, FZD5, ZNF462, ZNF121, IQCN, MARCHF6, EFCAB11, NAALADL2, EML6, AC007040.11, ETFBKMT, SKIDA1, ZNF540, FAM186A,
TOGARAM2, BACH2, AICDA, GCNT3, MTHFD2P1, GPR157, FAM76A, ARHGEF26, FFAR2, RIC8B, CAMK2B, KCNJ14, MARVELD3, ADD2, NOVA1, KB-1980E6.2, CCNB3P1, RP11-15G8.1, CYP1A2, MTR, TTC22, ZNF99, CNDP1, MOGAT3, C1orf167,
PPIL6, SENP7, PHACTR1, SCYL3, LYPD5, PDZD7, HNF4A, GPLD1, RP11-111M22.2, SLC3A1, RP11-113I24.1, MOBP, DCLRE1C, HOMER2, TMEM144, MASP2, ZNF835, LDLRAD1, RP11-629F19.1, LLNLF-187D8.1, ECT2L, GAN, FAM124A, OR51E2, ARHGAP44,
AC013474.4, PLEKHS1, TLR10, STK31, ASB8, PLA2G4D, CPEB1, C3orf70, LRRC74B, CTD-2369P2.10, RP11-185O21.1, BCDIN3D, SLITRK2, RP11-231P20.2, RP11-496B10.1, RPL31P13, BCL2L14, UQCRHL, TPM4P1, CICP27, LIN52, RP11-617J18.1, ABHD1, SLC4A1, RP11-286N22.8,
GANC, CNEP1R1, SOX11, PLAG1, RP1-296G17.3, PDGFA, BCORP1, AMER3, UBTFL11, NABP1, C2orf68, CEPT1, LUZP2, PGBD4, PCDHA5, GIPR, SULT1A1, GCM1, ZNF713, IGHV3OR16-9, RAPGEF4, KLRK1, MARCKSL1P2, RAB12, RIPPLY3,
SYT12, DLX6, KLHL34, IGKV2D-38, IGLJ4, IGLV3-29, RP11-1072N2.4, RP11-1315F8.2, RP11-132E11.3, RP11-168P6.2, RP11-322N21.2, RP11-336A10.7, RP11-353J17.3, RP11-380I20.2, RP11-657G5.2, RP11-813B8.2, SLC25A18P1, SQSTM1P1, ELOCP14, ELOCP7, TCF24, PLD5, RP11-208C17.4, GGT6, CRB1,
SLC36A2, BCL11A, MYO3B, CCT6B, RP11-480I12.9, RP11-358L22.2, POTEI, DDX25, APOOL, GPR35, ZNF114, RP11-492D6.3, OR9Q1, DCAF4L1, SLC25A48, ZNF688, CIROZ, RP5-928E24.4, PGBD5, CELF5, BTN3A2, SIX3, RP4-701O16.5, EEF1A1P31, Z97634.3,
RP13-93L13.2, ACSF3, TTPA, RP11-503N18.5, KLK11, LYPD4, ADGRD2, G6PC2, NCAM1, RAD52, HTATSF1P1, GJD2, LILRA5, RP11-154D6.2, POU2F3, EFNA5, SLC17A8, METTL16, UNGP1, ADAM29, ITPRIPL1, LCMT2, CTSW, KAT7, CADM1,
ZFAND4, HMGN2P17, LRRC4C, LMO3, AC004386.4, GRM3, C10orf67, AC006509.7, AC091493.1, PNPLA1, SLC60A2P1, ARX, AC073055.2, ABC7-42418200C9.1, HYKK, DUSP19, RNF157, RPS3AP46, SLC7A9, DR1, SLC24A2, DCD, RFTN2, SPX, MIXL1,
ABC13-47656900H15.1, PCNX2, NMD3, TTYH1, ELAVL3, CCDC170, SENP5, TBR1, EIF4E, RP11-354K4.1, BICDL2, ZC3HAV1, METTL2A, SOCS2, UBTFL9, FAR2P1, AC013470.8, FEM1A, CEACAM8, GBP1P1, RPS13P2, IFNL3P1, PCDHGB8P, ARID3A, GEMIN6
